Organism: Mus musculus
Source: Alliance of Genome Resources disease annotations
Evidence codes: IEA electronic annotation

Associated genes (1):
- Unc45b (unc-45 myosin chaperone B): implicated via orthology, IEA based on UNC45B (Hsa)

Disease: myofibrillar myopathy 11
A myofibrillar myopathy that is characterized by onset of slowly progressive proximal muscle weakness in the first decade of life and that has material basis in homozygous or compound heterozygous mutation in the UNC45B gene on chromosome 17q11.
Identifier: DOID:0081338
Synonyms: congenital myopathy with eccentric cores; MFM11
Parent terms: is a myofibrillar myopathy
